Organism: Gallus gallus
Source: miRDB v6.0
Method: targets predicted by MirTarget, scored from 50 to 100; a score above 80 is most likely real

Predicted targets, score 80 to 90 (49):
- ANK1 (ankyrin 1)
- ANKRD50 (ankyrin repeat domain 50)
- CHAMP1 (chromosome alignment maintaining phosphoprotein 1)
- CPD (carboxypeptidase D)
- DAAM2 (dishevelled associated activator of morphogenesis 2)
- DENND3 (DENN domain containing 3)
- ELFN2 (extracellular leucine rich repeat and fibronectin type III domain containing 2)
- ENTPD8L1 (ectonucleoside triphosphate diphosphohydrolase 8 like 1)
- ETV5 (ETS variant 5)
- EXTL3 (exostosin like glycosyltransferase 3)
- FBXO41 (F-box protein 41)
- FKBP8 (FK506 binding protein 8)
- GALT (galactose-1-phosphate uridylyltransferase)
- GRIA1 (glutamate ionotropic receptor AMPA type subunit 1)
- HNF4A (hepatocyte nuclear factor 4 alpha)
- HOXB9 (homeobox B9)
- HTT (huntingtin)
- IMMT (inner membrane mitochondrial protein)
- JADE2 (jade family PHD finger 2)
- KDF1 (keratinocyte differentiation factor 1)
- LOC101752166 (uncharacterized LOC101752166)
- LOC107052143 (olfactory receptor 10A7-like)
- LRRC49 (leucine rich repeat containing 49)
- MAN1A2 (mannosidase alpha class 1A member 2)
- MMP15 (matrix metallopeptidase 15)
- NT5M (5',3'-nucleotidase, mitochondrial)
- PDYN (prodynorphin)
- PGRMC2 (progesterone receptor membrane component 2)
- POLRMT (RNA polymerase mitochondrial)
- PPAT (phosphoribosyl pyrophosphate amidotransferase)
- PSMD12 (proteasome 26S subunit, non-ATPase 12)
- RBM25 (RNA binding motif protein 25)
- RIC8A (RIC8 guanine nucleotide exchange factor A)
- RSPO4 (R-spondin 4)
- RXRA (retinoid X receptor alpha)
- SCARI94 (scavenger receptor class I member 94)
- SCUBE3 (signal peptide, CUB domain and EGF like domain containing 3)
- SGSM3 (small G protein signaling modulator 3)
- SLC14A2 (solute carrier family 14 member 2)
- SLC6A17 (solute carrier family 6 member 17)
- SNRNP200 (small nuclear ribonucleoprotein U5 subunit 200)
- TBC1D31 (TBC1 domain family member 31)
- TGFA (transforming growth factor alpha)
- TMEM53 (transmembrane protein 53)
- TNR (tenascin R)
- TTC9 (tetratricopeptide repeat domain 9)
- WBSCR17 (Williams-Beuren syndrome chromosome region 17)
- ZFAT (zinc finger and AT-hook domain containing)
- ZMAT3 (zinc finger matrin-type 3)

Predicted targets, score 90 to 100 (14):
- ERNI (early response to neural induction ERNI)
- PLAU (plasminogen activator, urokinase)
- LRG1 (leucine rich alpha-2-glycoprotein 1)
- TMEM59L (transmembrane protein 59 like)
- NFASC (neurofascin)
- LOC430433 (proto-oncogene Mas-like)
- ENS-1 (ENS-1)
- AAK1 (AP2 associated kinase 1)
- ENS-3 (pol-like protein ENS-3)
- EXOC6B (exocyst complex component 6B)
- GAB2 (GRB2 associated binding protein 2)
- IGDCC3 (immunoglobulin superfamily DCC subclass member 3)
- SOGA1 (suppressor of glucose, autophagy associated 1)
- PPP2CB (protein phosphatase 2 catalytic subunit beta)

Transcript models since retired from RefSeq, score 80 or more (54):
- XM_015298912
- XM_004935886
- XM_015288343
- XM_015283801
- XM_015288333
- XM_015298908
- XM_015282888
- XM_420892
- XM_015282882
- XM_015282885
- XM_015298911
- XM_015280828
- XM_417326
- XM_015290558
- XM_015297336
- XM_004935885
- XM_015297337
- XM_015298910
- XM_004937021
- XM_015282890
- XM_015282884
- XM_015282892
- XM_015282889
- XM_004935380
- XM_015293756
- XM_003642463
- XM_015282886
- XM_015285186
- XM_015282887
- XM_015296366
- XM_015288338
- XM_015276819
- XM_015286063
- XM_015298905
- XM_015288251
- XM_418290
- XM_004939910
- XM_015285184
- XM_015300315
- XM_015298909
- XM_004939911
- XM_015282891
- XM_015282881
- XM_015283803
- XM_015282883
- XM_001234658
- XM_015283234
- XM_015298904
- XM_015298907
- XM_004935887
- XM_420030
- XM_015294779
- XM_001233226
- XM_015300147

microRNA: gga-miR-6608-5p
